Organism: Rattus norvegicus
Source: miEAA, GO Annotations indirect mature

microRNAs (10):
rno-miR-1-3p rno-miR-320-3p rno-miR-181a-5p rno-miR-15b-5p rno-miR-30a-5p rno-miR-34a-5p rno-miR-378a-3p rno-miR-16-5p rno-miR-322-5p rno-miR-26b-5p

microRNA set: response to vitamin E (GO:0033197)
